Organism: Homo sapiens
Source: Enrichr library DisGeNET
Set type: genes associated with a disease
Resource: https://www.disgenet.org

Genes (13):
- LRP1 (LDL receptor related protein 1)
- PSEN1 (presenilin 1)
- APOE (apolipoprotein E)
- MVP (major vault protein)
- ACHE (acetylcholinesterase (Yt blood group))
- APP (amyloid beta precursor protein)
- KLK6 (kallikrein related peptidase 6)
- CHAT (choline O-acetyltransferase)
- PSEN2 (presenilin 2)
- RPSA (ribosomal protein SA)
- PTPRA (protein tyrosine phosphatase receptor type A)
- BMP4 (bone morphogenetic protein 4)
- GATA1 (GATA binding protein 1)

Gene list: ALZHEIMER DISEASE 2
